# PMC9900993-12967 2023 3934 MOESM7 ESM.xlsx-FC Ratio Of 26 RBPs-Supplementary Table S6 2 The 26 RBPs That Significantly Improved Protein Translation Underlying DN

Organism: Homo sapiens
Source: Enrichr library Rummagene signatures
Set type: gene sets mined from supplementary tables of open-access papers
Resource: https://rummagene.com/

Labelled down (28):
- AGGF1 (angiogenic factor with G-patch and FHA domains 1)
- ALKBH5 (alkB homolog 5, RNA demethylase)
- CELF2 (CUGBP Elav-like family member 2)
- CPSF4 (cleavage and polyadenylation specific factor 4)
- EWSR1 (EWS RNA binding protein 1)
- FBL (fibrillarin rRNA 2'-O-methyltransferase)
- FUBP3 (far upstream element binding protein 3)
- FXR1 (FMR1 autosomal homolog 1)
- HNRNPA1 (heterogeneous nuclear ribonucleoprotein A1)
- HNRNPA1L2 (heterogeneous nuclear ribonucleoprotein A1 like 2)
- HNRNPA1L3 (heterogeneous nuclear ribonucleoprotein A1 like 3)
- HNRNPD (heterogeneous nuclear ribonucleoprotein D)
- HNRNPF (heterogeneous nuclear ribonucleoprotein F)
- HNRNPU (heterogeneous nuclear ribonucleoprotein U)
- IGF2BP1 (insulin like growth factor 2 mRNA binding protein 1)
- IGF2BP2 (insulin like growth factor 2 mRNA binding protein 2)
- IGF2BP3 (insulin like growth factor 2 mRNA binding protein 3)
- MBNL2 (muscleblind like splicing regulator 2)
- NOP56 (NOP56 ribonucleoprotein)
- PUM2 (pumilio RNA binding family member 2)
- RBM47 (RNA binding motif protein 47)
- RTCB (RNA 2',3'-cyclic phosphate and 5'-OH ligase)
- TAF15 (TATA-box binding protein associated factor 15)
- TIA1 (TIA1 cytotoxic granule associated RNA binding protein)
- TIAL1 (TIA1 cytotoxic granule associated RNA binding protein like 1)
- TRA2A (transformer 2 alpha homolog)
- WDR33 (WD repeat domain 33)
- ZC3H7B (zinc finger CCCH-type containing 7B)

Study: PMC9900993
